Fos (Fos proto-oncogene, AP-1 transcription factor subunit) (part 1 of 4)
Mus musculus, TFLink, small- and large-scale evidence

Targets (13505):
Fam227a, Mtif2, Diablo, Naa40, Bok, Tada3, Tm9sf4, 1700010I14Rik, Nox1, 9130213A22Rik, Sox12, Mpp7, Dpysl5, Rapsn, Map4k2, Trak2, Psmd6, Pnp, Plcb4, Cmtr2, Slfn9, Recql4, Fam220a, Nme8, Ajm1,
Snrpd2, Etfdh, Katnbl1, Gdf9, Lrrk1, Slc60a2a, Zdhhc9, Ss18, Cplane1, Egfr, C1qtnf7, Nktr, Mthfd2l, Cd300lg, Wdr45, Irak4, Rpl7l1, Pdss1, Ankrd2, Herc1, Senp6, Ctdspl, Homer1, Dars1, Zgrf1,
Tars2, Fen1, Arhgef15, Snx29, Dnajc9, Zwint, Sucla2, Ddx39b, F8a, Rab1b, Rnf166, Chrdl2, Rab11a, E130116L18Rik, Afg2a, Prrc1, Gnpnat1, Bmp7, Slc16a9, Alas1, Mrpl33, Lix1l, Sec14l2, Klhl20, Mrtfb,
Metrnl, Yars2, Wfdc10, Xpo6, Atp10a, Bloc1s6, Tfec, Bcas3, Vmn2r120, Tmem168, Ankrd17, Cdc14b, Carmil1, Stard3nl, Hnmt, Polr3c, Apaf1, Lin7b, Wwp1, Ndst4, St14, Mrpl19, Mien1, S100a11, Pura,
Frmd5, Synrg, 4930519P11Rik, Ptger1, Ptprd, Aip, 4921513I03Rik, Prorp, Pdcl, Zfp566, Steap3, Zfp799, Rab33b, Timm29, Tle2, Dnajc2, Fbxw8, Tm4sf1, Tmem25, Zbed6, Hsf2bp, D2hgdh, Sbf1, Trappc8, Map3k7cl,
Tctn1, Enkur, Klhl4, Ncaph, Enpp5, Cfap206, Zfp771, Fnbp4, B4galt1, Psmd13, Myb, Zbtb48, Rab2b, Phactr4, Rnf216, Adora2b, Ifit3b, Dazap2, Adsl, Fpr1, Krtap4-25, Psmd10, Clec2d, Pdzd11, Dyrk3,
Psd2, Akr1b8, S100a8, Mims2, Arl2, Ankrd12, Atg4a, Nup35, Pdia5, Zfp169, Il1rn, Rab39b, Strn3, Senp8, Igf2bp3, Gm17651, Adam19, D630045J12Rik, Tpra1, S100a2, Dpp3, Armc7, C2cd4c, Cntnap1, Dnajb11,
Rabepk, Dnase1l3, 9930111J21Rik1, Dmrt2, Pla2g4a, Fam117b, Prrx1, Slc67a1, Dbt, Psmd11, Hes2, Fas, Tchp, Sat2, Esco1, Samhd1, Prss43, Serpinb9b, Ngdn, Immt, Rpl11, Eri2, Mecp2, Smim11, Asb3,
Nsa2, F3, Scai, Lingo1, Lsm3, Ndufs2, Sema6d, Kdsr, C1rb, Caskin1, Ubb, Cox6b1, Klrg2, Uqcrh, Ints5, Zfp760, Foxd2, Cyc1, Rps3a1, Lrrn1, Fdx2, Zfp128, Mob1a, Abca2, Nudcd1,
Extl3, Nppb, Cd226, Ptpro, Gm14326, Dnaaf5, Crbn, Gpr171, Pus1, Pou3f4, Dgkd, Gars1, Txndc17, Pex11a, Rbak, Dnai2, Slc25a46, Kctd5, Adamtsl3, Eif2s3y, Mrps23, Atic, Ece1, Golga2, Cd36,
Vinac1, Supt3, Itga8, Cmpk2, Eea1, Erbin, Trmt112, Nfil3, Gm6658, Zscan26, Phykpl, Dap, H2ac20, Rbm17, Slc25a53, Zfp276, Ermp1, Mcrip2, Nbas, Disp1, Ifi208, Hsd17b12, Xab2, Tspan32, Lamtor1,
Map3k11, Krtap4-22, Mark3, Uckl1, Ldlrap1, Or4c15, Hnrnpul1, Ssr3, Cdk1, Rnf170, Lig1, Rasl11b, Atp23, Paip2, Nr1h3, Nol4l, Plod2, Osgin2, Fam187b, Txn1, Dhx36, Tmbim1, Rnmt, Ccz1, Vcf1,
Nt5c2, Gm10840, Ctps1, Ttll12, Nr2c2, Per1, Mrps15, Cpne1, Nudt5, Galr1, Pde8a, Tcf4, Pip5k1c, Dapk2, Cpne8, Igkv1-117, Cox7a1, Mrtfa, Cdan1, Gli3, Glis2, Grk2, Nav2, Nubpl, Iffo2,
Cmtm4, Gpx1, Cebpd, Styxl1, Dnajc21, Ndufa10, Mob2, Gas7, Cybb, Rhox12, Phb1, Tarm1, Epc2, Ccdc157, Upf2, Tmbim4, Vamp4, Ankle2, Dhfr, Rab18, Inpp5f, Celf1, Cfap57, Slc9a8, Mgarp,
Enpp4, Spdye4b, Nmnat2, Ptk2b, Ttc33, Socs7, Gatad1, Nek2, H1f8, Gm20479, Shf, Tnrc6b, Secisbp2l, Il1rl2, Faap100, Atp8a1, Fabp3, Vrtn, Cmc1, Dach2, BC029722, Ctla2b, Adamts15, Frmd6, Ccr4,
Cep131, Mtnd3, Nol7, Tasor2, Mast2, Ldha, Utp11, Fgf11, Cd300lf, Or2y3, Ep300, Uba5, Polk, 1700001K19Rik, Slu7, Ppp6r2, Tnfsf12, Cyrib, Tmem209, Psma7, Arhgdib, Ing1, Dusp22, Dlg2, Vsig10,
Trappc2b, F7, Adrb1, Lrfn5, Cisd2, Atxn2, Tfg, Timm23, Camp, Ssh2, Pik3cd, Dnaaf1, Zer1, Mrpl42, Mrpl22, Hspb8, Rpap3, Ppp1r14b, Bloc1s5, Dgkz, Pus7, Plbd2, Hsf4, Col5a3, Fam228b,
Ccdc178, Kcnip3, Stard5, Irak1bp1, Cfap410, Mcub, Micall2, Plekha5, Herc3, Dhx8, Flnb, Rnf26, Afap1, Tsc1, Ltv1, Ctbp1, Ctsh, Khdc4, Tigd2, Mief2, Vamp3, Ccna1, Apobec1, Ift25, Parp4,
A930003A15Rik, Lypd6b, Slc10a2, Dnaaf19, Mtpn, Zc3h13, Otc, Frs2, Tmem120b, Espl1, Ppp3ca, Gm20390, Tma16, Laptm5, Qdpr, Zfp951, Trpc1, Tfe3, Ankfy1, Eef1akmt3, Mxra8, Cdc37l1, Mus81, Ctdsp1, Mindy4,
Hadh, Gm12185, Exo5, Cep83, Yy2, Fahd1, Chd1, Trpv2, Usp16, Pet117, Wdr19, Nphp3, Il5, Aph1a, Rnf123, B230217C12Rik, Tmem171, Akap13, Ercc3, Mpp2, Fastk, Mphosph9, Iqgap2, Larp7, Btk,
Cdkl5, Cnot8, Spcs1, Sertm1, Vps35, Trit1, Maoa, Spmip10, Myef2, Scrib, Ogdhl, Gins3, Cadps2, Usp32, Oas1c, Gga1, Snx3, Nkx2-3, Pdlim7, Lrrc8b, Sh3bp2, Gm14325, Primpol, Zfp322a, Cct8,
Sbds, Ptprj, Cd33, Epop, Zng1, Tradd, Emilin2, Zfp189, Hspa4, Lyrm9, Ccl27a, Axl, Taok3, Ankfn1, Trav10n, Rufy4, Armh2, Bcl9, Rab30, Tvp23b, Sufu, Kdm5c, Nxnl2, Ca9, Casp9,
Dscc1, Pphln1, Zfp746, Sec24d, Cpped1, Zfp267, P4ha2, Fanca, Gas2l3, Pih1d1, Eri3, C5ar2, Puf60, Trmt11, Gne, Ndufb2, Meis3, Nradd, Pde6d, Tmem101, Ctdnep1, Yipf4, Palb2, Hsdl1, Aarsd1,
Gdi1, Stk24, Cytip, Lrrc46, Rfc4, Svip, Tmod3, Dgkg, Nudt16, Mki67, Tpi1, Edrf1, Chaf1a, Zfp7, Mrps17, Dnajc5, Uggt2, Tmem214, Icmt, Lhfpl2, Habp4, Tbrg4, Styx, Creb5, Asap2,
Dbi, Kmt2b, Ccdc137, Axdnd1, Suds3, Agl, Rps6kb1, Emc6, Krabd5, Slc25a42, Kars1, Pdcd7, Psip1, Sclt1, Dpp6, Gnai2, Ap3b2, Celf6, Slc66a3, Bst1, Phf5a, Pex19, Polr3d, Med6, Ankrd27,
Sfxn1, Add1, Mycn, Tlr7, Sinhcaf, Gpatch3, Heatr3, Tenm2, Cep135, Gm28047, Phospho1, Baz2a, Impdh1, Rpl18, Diaph2, Gpsm1, Bend4, Tgfb2, Bahcc1, Nrxn2, Sppl2a, Il2rg, Mapt, Mgst3, Irs2,
Rnf126, Adpgk, Xpnpep3, Tgoln1, Synj2, Trmt10a, 3830408C21Rik, Hat1, Podn, Pde3a, Syt3, Zfp438, Saxo4, Gm42878, Tmed1, Zfyve26, Sgo2, Lilrb4b, Rcc1, Rer1, Txnl4b, Hax1, Slco2b1, Epha3, Ctr9,
Manbal, Taok1, Fam78b, Rnf41, Msl3l2, Bbs7, Bst2, Ubn2, Kptn, Zfp217, Mamld1, Actr1a, Map7d2, Hpcal1, Fgr, Naa10, Fa2h, Atp6v0c, Acbd6, Uprt, Pmp2, Mettl6, Dvl1, Kctd4, Rbm26,
Uchl1, Scyl1, Pbld2, Psmg1, Zscan12, Med15, Tbx3, Gss, Zfp948, Phf20, Gxylt2, Sh2b2, Foxl3, Adam17, Nif3l1, Aplnr, Jkamp, Efemp2, Gnao1, Mttp, Sae1, Psd3, Ms4a6c, Slc40a1, Snrpd3,
Gorab, Hps3, Dyrk2, Zfp213, Stard9, Jazf1, H2-T22, Aldh18a1, Rbl2, Tpsab1, Psmb4, Def8, Slc30a9, Asb2, Cd46, Thap11, Ado, Tfpt, 2610021A01Rik, Fancd2os, Cttnbp2, Rasal3, Tap1, Npl, Npc2,
Isca1, Ago4, Alkbh7, Sarnp, Mdn1, Zfp821, Ip6k2, Pak2, Celf3, Clvs1, Smim19, Rhoc, Elovl5, Ddc, Ubc, Slc6a9, Itgax, Zfp382, Mageh1, Umad1, Stk35, Vcp, Thoc1, Pstpip2, Ctcf,
Prr12, Tab3, Ndufaf4, Asxl2, Mtif3, Gm10382, Adamtsl2, Dync1i2, Cep57, Tnrc6a, U2af1, Arhgef10l, Naif1, Cfap119, Dgkq, Psma5, Ccdc86, Taf6l, Tmem116, Exoc3l4, Pdk1, Katnal2, Timp1, Fhip1b, Polr3k,
Vps13a, Zfp472, Skil, Vwa5b2, Fosl2, Anp32a, Tubgcp2, Zfp287, Ascl5, Tmem54, Pth, Rnf224, Arl4a, Ap3b1, Ryk, Ap3d1, Exosc7, Sowahb, Eno2, Nr0b2, Ndufa7, Kcnq1, Camkmt, Oosp1, Pdgfa,
Xk, Usp8, Scaf11, Glyr1, Hacl1, Coa4, Naa35, Dtymk, Rbbp7, Csde1, Mapk8ip3, Rgl1, Spindoc, Tbc1d1, Erlin1, Klhl26, Sav1, Pde8b, Ect2, Cox6a1, Kctd17, Eif4g1, Slc35e4, Paqr4, Aamp,
2310033P09Rik, Tmsb15b2, Cry2, Apol6, Max, Chn1, Gm9949, Kcnab1, Chaf1b, Gale, Gm19684, Utp23, Renbp, Grin3b, Clcc1, Fhl3, Capn6, Hnrnpa2b1, St3gal4, Or2w25, Ptprn, Rreb1, Aldh1l2, Mastl, Hspa1l,
Igfbp1, Lrrc25, Copb1, Zmynd15, Ssc5d, Pts, Frmd4b, Pmp22, Epn2, Trim16, Mlec, Kbtbd8, Cnpy2, Bsg, C1qc, Ttpal, Nup188, Sesn2, A130057D12Rik, Cgas, Nav3, Tcn2, Atf7, Tollip, Akap8l,
Ndrg4, Kdm1b, Imp4, Prima1, Pde4dip, Phldb1, Dctn4, Spint1, Castor2, Akap17b, Mmp27, Rgs10, U2af2, Tesmin, Fadd, Eogt, Pemt, Ophn1, Lax1, Slitrk5, P2ry10b, Rbm12b1, Prpf40b, Decr2, Rrp12,
Tagap, Dcun1d5, Tigd5, Hira, Exph5, Hnrnpr, Use1, Tra2a, Gramd1a, Gsg1l, Paqr8, Pitx3, Nifk, Lbx1, Evi2a, Ifit2, Itpr2, Ift80, Nell2, Rwdd2a, Rprd2, Gpr160, Rilpl2, Rpgrip1, Rdh10,
Gm5113, Kif22, Ankhd1, Hs6st1, Pick1, Tnnc2, Prkg2, Slc66a2, Rnf144b, Trnau1ap, Slc12a6, Arhgap22, 6430550D23Rik, Pgam1, Eif3c, H2bc27, Pgls, BC016579, Mr1, Rab3d, Slc35e3, Vcf2, Zfp704, Gm10447, Dennd2c,
Klhdc1, Plekhh2, Smad4, Tufm, Setd2, Rai1, Gm10964, Nup85, Cacna1e, Mid1, Cxcl3, Prss55, Papss1, Nqo2, Zc3h10, Casp16, Polr1a, Myadm, Sptbn4, Pop4, Ndufaf8, Ccdc30, Trim69, Samd10, Lmbrd2,
Misfa, Ggps1, Spata31e2, Fancm, Lpin1, Vmn2r107, Unc79, Leprot, Ppp1r10, Ctxnd1, Chac1, Atoh8, Ddx55, Tulp1, Ripor3, Ier3ip1, Psmb3, Fnbp1, Tmx4, Zfp668, Kif1a, Ctso, Msl1, Pigz, Prl3a1,
Mrpl43, Neurog1, Tbc1d10b, Lcp1, Myo18a, Dcp1a, Trim15, Msantd3, Pmm2, Sirt3, Pbxip1, Pitpna, Eif4e, Glt8d1, Tmem131l, Bcl2a1b, Iqce, Zfp874b, Sec62, Btnl10, Psmb10, Col18a1, Sez6, Rimkla, Bach1,
Metap1d, Trim8, Junb, Zfp319, Fhad1, Trav14-3, Nnat, Mettl2, Zfp36l2, AW146154, Nt5dc3, Spc25, Plod3, Twf2, Lhx2, Atg9a, Tbl1xr1, Coxfa4l2, Reep5, 4930447C04Rik, Cdc73, Tpsg1, Drd1, Xxylt1, Pgs1,
Ntmt1, Mpzl1, Ppp3r1, Pes1, Actr6, Gatad2a, Gm20661, Snrpa1, Adgrf1, Ppwd1, Dnai7, Rab21, Dbil5, Ddit4, Gatm, Stk36, Tmem200b, Abhd5, Ctu2, Slc2a7, Plaat5, Gtpbp4, Cct3, Llgl2, Ggcx,
Lamp5, Gm27021, Pld2, Pcca, Ramacl, Dcaf6, Ecm1, Efcab9, Tfdp2, Prr11, Brd2, Cenps, Orm2, Rgs4, Acan, N4bp3, Pelp1, Slx4, Ppp2r2b, Micu1, Rffl, Tmed9, Tafa2, Epdr1, Zdhhc24,
Frzb, Nutf2, Gtsf1, Eml6, Il36rn, Polr1has, Igf1, Rnaseh2a, Ticrr, Snx19, Gatb, Ubr4, Rxfp1, Kxd1, Katna1, Piwil4, Coa8, Slc20a1, Tpcn2, Tram2, Neurl1b, Dph1, Nprl2, Thumpd3, Nipa2,
Kcnk10, Peli1, Ctnnbl1, Tlr9, Cabp1, Camk2n1, Slamf7, Itga1, Fbxo27, Rpl10a, Helb, Gphr, Hsph1, St6galnac6, Zfp292, Fxr1, Slc71a2, Abtb1, Fkbp15, Nppc, Wbp4, Vps37a, Coro1c, Or2at4, Trav13-2,
Siglece, Zfyve19, Rab23, Pi4k2a, Crh, Slc45a1, Cdc14a, H2bc3, Tmed4, Gm16181, Sac3d1, Fbxo31, Cwc22, Lpcat4, Gbe1, Eps8, Egr3, Med31, Mlycd, Fem1a, Appbp2, Pitx2, Egln2, Tmem44, Irf2bpl,
Pigt, Strada, Nicol1, Xylt2, Adamts3, Polr3a, Tbck, Acad10, Dolpp1, Gbp8, Rnf145, Nrn1, Ccdc136, Borcs7, Galk1, Map2k4, Hes6, Gng11, Ankrd42, Gstm5, Anapc1, Spata17, Lrrc45, Stoml1, P4hb,
Lta4h, Dusp8, Smim8, Acad11, Fundc1, Atg16l1, Vgll3, Rps27a, Ldhb, Shisa5, Snx24, Pin1, Neil2, Zc3h18, Mrm1, Chrne, Gabpa, Zfp759, Hspb2, Slc41a3, Zfp692, Lxn, Elp4, Shmt1, Cdkn2aip,
Zkscan2, Cggbp1, Mospd1, Arx, Riok3, Defb42, Gm42791, Polb, Nudt1, Hykk, Slc38a12, Vegfa, Rnf13, C1qtnf6, Exo1, Cfap45, Exoc6b, Tex2, Fam241b, Ppfibp2, Ccdc88b, C1qbp, Or51a10, Trmu, Med26,
Zfp553, Aars1, Tbc1d10c, Cdk8, Lrrc3c, Gm9958, Tmem140, Sergef, Ddx60, Snx14, Scn2b, Ank2, 1700001O22Rik, Cul7, Dnajc7, Dusp3, Pgrmc1, Nkiras1, Pik3r5, Ybx3, Gapvd1, Cep44, Zfp740, Entpd5, Kcne3,
Atp13a2, Mrpl14, Rangap1, Rac2, Csnk1g2, Rbms1, Dnajc30, Aldh3a2, Caskin2, Uspl1, Kif2c, Sort1, Galnt3, Aifm1, Fstl5, Zbtb26, Smim26, Tfam, Rnf157, Fhip2b, Ybx1, Kmo, Mta2, Arpc3, Ppp1r8,
Osbpl8, Ckb, Pigg, Csf1r, Rgs19, Ino80c, Hmmr, Atg10, Cul9, Bin1, Rph3a, Mllt11, Nop56, Arl4d, Iftap, Klk1b11, Tpp2, Chn2, Ap3m2, Kif15, Il16, Hdac10, Ubr5, Igk, Chmp6,
Rnf24, Fars2, Btd, Kcnk2, Slc24a3, Vars1, Skic3, Klrg1, Parp14, Zfp629, Fads6, Gbx2, Sowahc, Dnlz, Elf2, Ubap1, Serpinb11, H2ac6, AW554918, Krt83, Rassf1, Tbxas1, Or52e18, F13a1, Orc3,
Ddit4l, Stau2, Fbxo16, Slc38a3, Abhd11, Usp19, Igf2bp2, Mynn, Bltp3a, Srsf9, Rpl14, Galnt9, Lrr1, Colgalt1, Gas6, Ostm1, Vps29, Med21, Prps1l3, Ppp3cb, Azin2, Hnrnpa3, Ttc39a, Pclo, Rubcnl,
Eif4e3, Mthfsd, Txndc5, Aldh1b1, Ccdc88a, A930033H14Rik, Ms4a6b, Clptm1l, Cables2, Mettl3, Fip1l1, Mrpl2, Rbm47, Syk, Usp2, Dpp9, Chpf2, Shox2, Adora1, Nkx3-2, H3-3a, Efcc1, Tusc3, Otud7b, Prph,
Lypla2, Wrap73, Rae1, Gprin3, Sec16a, Crem, Uox, Or10aa3, Plekha1, Gtf3c3, Evi5l, Baz1a, Arl2bp, Gm9955, Abat, Gm20518, Mcm10, Elovl1, Vwf, Ank, Il6ra, Slc26a9, Fam3a, Cbx4, Cbr4,
Ptger4, Rps27, Lratd1, Eef2k, Ttc28, Crb3, Trav18, Fscn2, Il15ra, Gm2174, Pecr, Phyhipl, Zfp579, Fbxo43, Cspp1, Usp39, Cpox, Ifi206, Ehd4, Rnf25, Xrn1, 2310034G01Rik, Fgf9, Lrrc14, Cfl2,
Nemf, Ninl, Ing4, Slfn3, Zfp518a, Fn3k, Hspbp1, Dcbld2, Dpy30, Src, Nat9, Pop7, Ccdc71, Wdr31, Fbxw17, Nptn, Galnt4, Hsf1, Robo2, Macroh2a1, Usp9x, Cd93, Cog2, Ppp2ca, Slain2,
Thap12, Avpi1, Ash2l, Cebpg, Prob1, Tnfrsf14, Tbc1d9, Gabrr2, Abhd4, Ociad2, Wasf2, Xkr8, Ndrg1, Zfp943, Nfkbil1, Taf4b, Hck, Hsd17b8, H3c2, Cd44, Gpr50, Suox, Grap2, Galns, Zbtb34,
Ppm1l, Kras, Nek1, Trem3, Lpgat1, Arg2, Arl15, Pan2, Cyp4f16, Gak, Cep63, Csrnp2, Trex1, Preb, Lpxn, Clrn3, Nudt18, Jmjd7, Lrrc1, Syne4, Drc4, Spast, Mcl1, Asf1b, Nprl3,
Slc7a4, Klf11, Lmo2, Fut8, Fez2, Rap1a, Pum1, Zfp146, Wdr46, Med27, Zfp846, Tex26, Ccdc57, Sp100, Agps, Slc7a3, Ltf, Ablim3, Clec2l, Rap1gds1, St7l, Duox2, Trem2, Ptprf, Ctdp1,
Rerg, Numbl, Ikbkb, Rint1, Crygn, Stil, Synpo, Psap, Snrpb, Lmln, Dis3l2, Purg, Mtss1, Nup88, Adcy7, Hpgd, Mrpl54, Zkscan17, Dnajc1, Krtap14, Polh, Amotl1, Ranbp6, Mtnd4l, Cd48,
Timp2, Oscp1, Gap43, Sv2a, Gpank1, Cdh1, Saa3, Fam13b, Gm17268, Abhd2, Akr7a5, Mosmo, Baiap2l2, Fndc9, Cpd, Fcrl1, Lias, Vcan, Rbck1, Dbp, Syngap1, Rgs7bp, Sdc4, Serinc4, Setd5,
Epha7, Sec22b, Pgap2, Map3k4, Pja2, S100a6, Msx1, Zfand4, Arid3a, Prpf39, Dbr1, Cenpx, Hmgn1, Rpl39, Tubg2, Mon2, E2f5, S100a5, Il10ra, S100pbp, Pold3, Khnyn, Dmac1, Mettl17, Zfp710,
Ms4a8a, Slc30a2, Atg101, Bcl2l1, Moap1, Ckap2l, Sec24b, Bmpr2, H2-T10, Cyp4v3, Sowaha, Flvcr2, Gm37240, Cntnap2, Spata6l, Gfm2, Ercc4, Pex14, Stom, Aak1, Cfap251, Tmem192, Defb47, Tubd1, Tcf25,
Rskr, Med1, Lao1, S100a13, Il17a, Ercc6l2, Mlst8, Rtn4ip1, Srrd, Usp29, Pak4, Dusp13, Slc15a3, Top3b, Mcat, Parp3, Gatc, Arsb, Ints2, Ahcyl1, Gucd1, Cand1, Rorb, Rhobtb3, Tmem39a,
Mrps11, Crebzf, Snx1, Acot2, Kif14, Tnk1, Thap4, Tunar, Lipe, Gpat3, Tlcd3b, Hspa2, Cbarp, Gm8369, Arhgef1, Tgfb3, Scn1a, Rps11, Rtf1, Mcur1, Stub1, Slc9d1, Or51a42, Slc16a1, Cimap2,
Flcn, Neurl4, Galnt16, Cfb, Arid4a, Spryd4, Arhgap31, Hacd1, Clstn2, Atox1, Ung, Snhg16, Hoxa6, Ttc9, Pttg1ip, Arfgef1, Alkbh2, Zfp57, Smcr8, Zbtb40, Plekhh1, Kcnma1, Top2b, Lst1, Nebl,
Wscd1, Sdhd, Cars1, Dixdc1, Il2, Amer3, Ice1, Ptms, Mpz, Abcc2, Insl6, Msh4, Gsdme, Amigo2, Rasd2, Peli3, Foxm1, Memo1, Nrp2, Lonp1, Gfer, Men1, Hfe, Tp63, Rnf14,
Ddx24, Fam98c, Ptpn9, Tifa, Fras1, Rab5if, Mak, Gbp5, Prickle1, Sec22a, Osbp, Cd40, Pigq, Pgap4, Oma1, Nip7, Kdm4c, Osbpl3, Psme1, Sfpq, Sipa1l3, Hnrnph2, Pgp, Fam174c, Yars1,
Cacna1c, Auts2, Gm28043, C2cd2, Uck1, Usp15, Slc36a2, Poldip3, Cc2d1b, Flnc, Sidt2, Il1b, Eva1a, H2-M2, Tmem53, Saal1, Hdgf, Llph, Nmt2, Zfp418, Hook2, Cripto, Igkv10-96, Marchf1, Tlx3,
Nupr1, Plin3, Hoxb9, Phlda1, Pdcd2, Ppp4c, Lime1, Ska3, Ldc1, Fbxo2, Fbxo42, Rpl4, Cfap161, Fzd5, Slc9a7, Cep104, Hmgb1, Ppig, Eif3g, Spire1, Arl6, Adamts4, Xbp1, Gzmm, Slc49a3,
Trpm7, Donson, Fam229b, Lcorl, Zfp91, Tmem106b, Syt4, Nckap1, Smurf1, Clic6, Trim59, Ccny, Fbxo40, Polr2c, Rpap2, Cnbd2, Luc7l3, Nemp2, Hus1, Pir, Ints1, Gm20521, Il15, Slc25a27, Calm1,
Rbbp6, Urb2, Pdcd5, Csrp2, Bid, Tmem230, Foxf1, Wdr73, Rassf5, Rpl21, Casp4, Cdc42bpb, Tnfaip1, Gstt1, Nme4, Trim28, Kmt2e, Eri1, Gpr146, Mterf3, Dync1i1, Gnaz, Wsb1, Trip12, Ifne,
Clic5, Zfp940, Rft1, Casp8ap2, Slc25a35, P4ha1, Ppcdc, Msto1, Slc1a2, Ctla2a, Dr1, Zfp960, Zfp386, Brdt, Ipo5, Pcmt1, Zswim5, Zfp788, Gramd1b, Ddrgk1, Ankrd22, Tmed2, Galnt2, Repin1, Dennd2a,
Supt6, H2ac11, Pak1, Crybg2, Lrch4, Zfp619, Polr3f, Plec, Lrfn4, Hycc1, Fam98b, Cyb5a, Faim, Slc4a8, Lysmd1, Pramel12, Or1j10, Caprin1, Cd300ld, Fbxo7, Dhx37, Kcnj12, Hexb, Grid1, Fam50a,
Hagh, Spry4, Ptcd1, Tab1, Mat2b, Wdr13, Ltbp2, Zdhhc5, Ybx2, Stk32c, Anxa2, S100a16, Cd47, Ca7, Vezt, Cldn7, Xrcc3, Mphosph8, Mdfic, Slc7a6os, Camkv, Pm20d1, Safb, Abce1, Tbc1d17,
Fmn1, Sox4, Mrps25, Stambpl1, Taf1b, Gm17622, Zpld1, Zeb1, Gm29609, Mllt3, U90926, Agbl2, Eno1, Hoxd4, Foxc2, Sfr1, Pggt1b, Rab24, Ccl5, Rasal2, Hmces, Tfap4, Cpne9, Dnaja1, Twnk,
Lrp3, Arhgap28, Flacc1, Tango2, Kpna2, Furin, Cep97, Hmgcl, Cchcr1, Tnfrsf17, Sphk1, Tbc1d5, Cacna1d, Igkv1-88, Ccl24, Tph1, Tmem79, Trmo, Rbm41, Sbf2, Ppm1h, Elp1, Gm26965, Nwd1, Eya2,
Cmss1, Mrps16, Hsbp1, Tmem38a, Adgrl2, Tbp, Gls, Tedc1, Cyb561, Opa3, Cxcl10, Olfm1, Rps5, Ifngr1, Tspan31, Ankrd13c, Secisbp2, Ogg1, Ly75, Slc12a5, Mbtps1, Nap1l1, Mtmr12, Sir2l1, Usp45,
Cln6, Anapc7, G6pc1, Rpn2, Mrpl53, Ido1, B4galnt3, Adgrg1, Opn1sw, Thrb, Tcp11, Fuca2, H6pd, Cd59b, Cenpa, Sprr1a, Xtbd1, Sorbs2, Birc6, Foxo6, Cln5, Nabp1, Aldoa, Mapk10, Mkrn1,
Appl1, Dctn6, Anxa5, Ak5, Adgrg6, Naf1, Hspb7, Irak3, Txnip, Gcfc2, Apex1, Nr1h2, Rab37, Kctd2, Odf2l, 9530068E07Rik, Pou3f2, Fbxo33, Scamp5, Slc16a12, Ephx4, Pip4p1, Cxcl2, Epb41l2, Mrpl46,
Marf1, Hs3st2, Morn5, Sp9, Ccdc82, Ica1l, Tmod1, Ciita, Arih2, Gata2, Kdelr2, Bad, Ube2e3, Pou3f3, Gskip, Fzd7, Psmg3, Trub1, Gm42688, Prkar2b, Zfp703, Dhrs7, Dnajc6, Zfp512b, Gm11042,
Nek4, Cc2d1a, Efna1, Adamts7, Sp5, C1rl, Tgfb1, Zfp541, Zfp81, Mroh6, Lemd3, Dcun1d2, Spmip9, Gm20696, Ptcd2, Slc35a1, Klhl41, Nap1l4, Pcgf3, Rhobtb2, Prdm4, Med29, Amigo3, Cxadr, Alyref2,
Hdhd2, Rdh12, Prkg1, Timm13, Rab7, Mtcl3, Hdac7, Pfn1, Zfp239, Cited4, Olig1, Prpf3, Eif1ax, Stra6l, 1810024B03Rik, Cox5b, 2610008E11Rik, Klc1, Rbm42, Cds2, Tnfrsf13c, Rassf7, Mrpl10, Cpsf6, Notum,
Apba2, Zfp945, Mad2l2, Tln1, Gdpgp1, Pcolce, Tns4, Irf2bp2, Akirin2, Pcbd2, Dennd2d, Ly6g6d, Fhod1, Uqcc4, Acbd4, Sos1, Ppp1r11, Zfp715, Depdc1b, Ctnnal1, Tmem237, Vps33b, Ulk1, Garin1a, H2-Q4,
Gramd4, Cybc1, B3galt1, Fcho1, Chrna7, Cavin3, Neu1, Helz2, Samd11, Copb2, Rsbn1l, Ttc12, Zfp11, Zfp384, BC025920, Nsl1, Pecam1, Tapt1, Troap, Kifc5b, Rnf141, Ssb, Gpr119, Synpo2l, Fyn,
Otx1, Ywhag, Fbxo9, Ap1s3, Cacybp, Gm20403, Yju2b, Plet1, Lamb3, Mppe1, Rarb, Antxr2, Fbxl17, Erich1, Wnt2, Cacnb3, Cdkn1b, Ciao2b, Scfd1, Fbxo8, Atf2, Eepd1, Chmp4b, Aldh4a1, Mrps10,
Gdap2, Prdm1, Cd79a, Rfx5, Pigh, Myl1, Chst10, Csk, Batf, Mtfr2, Guf1, Cfap299, Gnpda2, Fam151a, Pds5b, Ydjc, Magee1, Zfp142, Ccdc12, AB124611, Tas1r3, Tnfrsf12a, Or52n4, Ndufa12, Arhgef37,
Cav1, Obsl1, Rnf39, Gpr176, Sox6, Nr1h5, Szt2, Camk2d, Fmo4, Cebpz, Prkcq, Kiz, Grap, Rfesd, Wdr54, Hsd3b7, Sbk1, Ndufb6, Nlk, Fam131a, Sdad1, Prrx2, Drg2, Kif16b, Elovl6,
Tspan15, Atf6b, Gripap1, Fundc2, Fam221a, Nipal1, Ptdss2, H2ac15, Nherf1, Skic8, Chchd4, Rnf182, Simc1, Tceal5, Proser1, Dlk2, Epha1, Mrpl17, Kdm8, Ap2a1, Shank2, Pik3r6, Cenpc1, Insrr, Polr3gl,
Ttc4, Commd2, Calhm5, Micos13, Nolc1, Guca2b, Mlf1, Wdcp, Ms4a7, Vkorc1l1, Nop2, Gm9903, Rptor, Uhmk1, Sh3bgrl2, Clptm1, Uqcc6, Ube2q2, Cd52, Fam174a, Slc35e2, Emc9, Zbtb41, Pabpn1, Slc19a2,
Rxrb, Rtraf, Tatdn2, Mtmr10, Inpp5e, Sox9, Tomm22, Etnk2, Vangl1, Rcn1, Aif1, Zc2hc1a, Tmsb10, Treml4, Rem2, Scn2a, Coq8b, Ppp1ca, Dsp, Fam20a, Lgals1, Trappc6b, Spi1, Tmem131, Zfp974,
Pyroxd1, Eipr1, Tgfa, Morn2, Eml2, Ppp1r35, Kcnd3, Tbce, Bloc1s4, Dtd2, Bivm, Mrm3, Sack1g, Krt13, Cd63, Lrfn2, Azin1, Lsp1, Or9a7, Kansl1, Ppp1r12a, Myc, Sack1f, Arpin, Phf3,
Gm14410, C1s2, Zc3h8, Tubb5, Aspscr1, Ttyh2, B4galt6, Tagap1, Poc1b, Alg1, Acyp2, Gm15517, Alg2, Dpp8, Fggy, Pih1d2, Srsf6, Nmnat1, Hps6, Dguok, Rabac1, Prr13, Arl8a, Usp49, Stoml2,
Gnb2, Asf1a, Smim17, Rab40c, Uqcrq, Trmt1l, Nelfe, Trappc3l, Aldh3b2, Cdc5l, 4933408J17Rik, Ppp1r3e, Cct6b, Gm6899, Ephb4, Gm43518, P4ha3, Ttll9, Sap30l, Lonp2, Anxa3, Spsb1, Zfp46, Rlbp1, Fbxw10,
Orc5, Prss35, Lonrf1, A530064D06Rik, H2az2, Hmgxb3, Gatd3a, Tmc6, Fank1, Brwd3, Lct, Ly6e, Hps1, Tnf, Zfp658, Zfp623, Lpcat1, Gm10715, Adamts17, Wnk1, Prkcz, Wdr5, Fam219a, Yes1, Lrrc51,
Zcchc14, Cstf2, Kmt2d, Cox16, Rnf149, 4933427D14Rik, Rrp36, Zmym1, Ncstn, Esyt1, Tasl2, Slc25a39, Grin2a, Slc35b2, Tcaf1, Ugt1a6a, 4833439L19Rik, Eif1, Cby1, Tanc1, Bmal1, Otulinl, Arpc5l, Gstt3, Mllt1,
Il21, Acaca, Magt1, Scgn, Pigl, Prim2, Ushbp1, Tubb3, Lsm14a, Klhdc10, Plcg2, Wdr24, Mblac1, Hcfc1, Ighj2, Rhobtb1, Aida, Pmvk, Or3a1d, Hyal1, Myo9a, Prdm15, Dnpep, Krr1, Nbdy,
Arpp21, Aldh6a1, Gpn1, Rsad2, Brf2, Lclat1, Smyd4, Or10ac1, Cops2, P2rx7, Oxct1, Asph, B9d2, Cdc7, Raet1e, Pus3, Mtnr1b, Duoxa1, Sephs1, Kctd7, Phkg2, Trip11, Cisd1, Bcl2a1d, Smarca1,
Tspan13, Crlf2, Pkd1l2, Wdr76, Thap7, Zfp30, Sik3, Dera, Stx3, Cdca3, Ssr1, Bcl2l14, Spata2l, Tmem109, Il13ra2, Mknk1, D630036H23Rik, Ywhab, Kat7, Slc66a1, Csrnp1, Naip2, Glt8d2, Rnase6, Il24,
Areg, Ngb, Relch, Ppp1r12b, Hipk3, Ddx17, Tspan12, Rpain, Celf4, Serp2, Akap1, Clip2, Fyttd1, Surf4, Sting1, Prdx3, Zfp273, AI987944, Six5, Eif4ebp2, Mid2, Apba1, Skp1, Gdpd2, Fh1,
Rhbdf1, Zfp609, Gba1, Cnbp, Dync1h1, Dmpk, Rhoh, Tent5c, Prex2, Kpnb1, Chpt1, Fez1, Aar2, Ccnb2, Snx33, Zfp141, Etfb, Sik1, Ctif, Stx16, Ccnh, Rbm39, Plppr2, Ttc23, Usp28,
Sat1, Alg14, Tspyl2, Klrc1, Glra1, Ttll13, Flt4, Cfap210, Ppp1r7, Oasl1, Trip10, Tmem177, Ccdc97, Erbb4, Tmem94, Uqcrc1, Sdhb, Poc1a, Rhot1, Ndufa8, Usp30, Abcg3, Greb1l, Nmt1, Nostrin,
Gdf11, Gabra1, Rest, Hmgcs1, Mc4r, Sugp2, Slc35g1, Bhlhb9, Psma3, Ralbp1, Ank1, Mvd, Nop9, Mapkapk2, Akr1b10, Slc30a6, Tmsb4x, Dip2b, Slc33a2, Ppan, Cenpt, Ulbp1, Ppp1r9a, Zbtb22, Senp1,
Fsd1l, Heatr5a, Orc1, Ypel2, Dcaf7, Dpysl2, Arrb1, Ehf, Stat3, Slc25a43, Rgs2, Mcoln3, Mylip, Traf1, Stab1, H2-D1, Arhgap11a, Slc28a3, Aplp1, Vars2, Eif4a2, Sh2d4a, Creb3l2, Fgf10, Lats1,
Wdr74, Sigirr, Tcof1, Med18, P3h2, Snap23, Arsg, Pcbp4, Yipf5, Aicda, Cdk18, Mapkapk5, Nat1, Txndc12, Tjp3, Ankle1, Cmc2, Rgs7, Pdxdc1, A4galt, Gng7, Smc4, Ndufs8, R3hdm1, Zmat2,
Thbs4, Ms4a10, Rabep2, B3galt4, Recql, Ccr6, Rtkn, Exoc6, Gon4l, Sestd1, Xpo7, Mrpl27, Sirpb1b, Siglec15, H2ac25, Zfp691, Hpse, Brme1, Arhgef3, Fkbp5, Mettl26, Erbb2, Banf2, Cpsf1, Pacsin3,
Pgrmc2, Lhfpl4, Celf2, Ulk3, 2310022A10Rik, Cnn1, Srcin1, Zxdc, Rap2b, Il12rb2, Hes1, Sgpl1, Crocc, Tlr11, Rhbdd3, Gosr1, Tom1l1, Srrm4, Nol8, Vwa8, Jak2, Ncapg, Padi2, Trim62, BB014433,
Lhfpl6, Ago1, Mrpl13, Agpat3, Mfap3, Mmab, Suv39h1, Ptpra, Etfa, Rgs14, Uchl5, Ppdpf, Dydc1, Ankrd39, Ccdc90b, Exd2, Dock2, Peak1, Jpt2, Krt40, Tbl3, Arhgap23, Diras1, Rpl34, D930048N14Rik,
Tatdn1, Pdap1, Krtap12-23, Prex1, Hnf1b, Ccnq, Tspan7, Hnrnpab, Ergic3, Armc9, Nr2c2ap, Ppard, Emilin1, P3h4, Mif4gd, Dapk3, Scarb2, Lce1f, Lbh, Pola2, Slmap, Rhoj, Mcee, Kcnh4, Dnaaf3,
Znfx1, Pip5kl1, Ppm1d, Gmcl1, Tom1, Cimap1b, Slc4a2, Hsp90b1, Krt19, Zfp661, Smc3, Prop1, Cep112, Wdr33, Stk4, Tbc1d4, Ptbp2, Prkra, Fancc, Rapgef5, Bmp2k, Mesd, Actn4, Pgam5, Sntb2,
Ccnc, Icam2, Cep128, Thsd7a, Hormad2, Il17rb, Aqp11, Mmp12, Uaca, Zfp341, Ms4a12, Pou2f2, Hpgds, Tnfrsf4, Dux, Ssrp1, Strn4, Tmem231, Hsp90ab1, Kdm2b, Cav2, Btn1a1, Onecut3, Wrap53, Fbxl20,
Tspyl1, Cnr2, Map9, Prkx, Krcc1, Mettl16, Tbc1d32, Tbl2, Nf1, Adcy9, Pum2, Eef1a1, Skida1, Cracr2b, Get1, Rnf43, Tmem143, Prkar2a, Nufip1, Tmcc1, Nlrp10, Dock1, Smarcd2, Cebpe, Lyrm2,
Atp6v1g1, Cpne4, H1f1, Psd4, Pdcd1, Vegfc, Spata13, 4930455H04Rik, Atp4a, Nrf1, Calm2, Itga2, Zfp60, Smurf2, Mrps21, Taf4, Gar1, Cep350, Parp12, Nuggc, Adgre1, Zmynd19, Gng5, Adgrb1, Kcp,
Cox11, Dnah14, Uevld, Bmal2, Dimt1, Tcirg1, Sytl1, Rsph3b, Asrgl1, Cpa4, Eif3a, Rasgrf2, Crabp1, Abcf1, Zdhhc18, Vsig8, Ppp1r9b, Jakmip1, Ogfod2, Creg1, Spaca9, Nampt, Sgtb, Plch2, Xrn2,
Cln8, Ch25h, Usp21, Tent5a, Yju2, Srsf11, Rpl27rt, Itga5, Hccs, Uhrf2, Or51f23, Kdr, Nucks1, Adarb1, Spata1, Foxred1, Rlim, Nfyb, Cipc, Epc1, Ripor1, Arhgap24, Cenpq, Ca14, Gng10,
Tmx2, Ubxn2b, Hmcn2, Wnt6, Krt18, Hdc, Tmem234, Phactr1, Nit1, Ntaq1, Agap1, Zfp516, Rab3a, Hmox1, Plekhg5, Itpripl2, Dennd4c, Ccl22, Pin4, Lbhd1, Slitrk6, Ttll4, Dad1, Slc25a29, Trib2,
Gm9776, Cep89, Ptpa, Tnfsf4, Prkce, Fam124a, Bpifc, Adam7, Abi3bp, Pcdh1, Btg4, Pde4a, Npff, Psd, Hipk1, Lrch1, Jarid2, Nudt13, Togaram2, Slc30a7, Gfpt1, Zfp882, St6galnac4, Wipf2, Cd79b,
Lcor, Kmt5c, Fblim1, Slc25a12, Prr36, Ska2, Ccr10, Ifnar1, Nxt2, Ap2a2, Ddx1, Skp2, Marchf3, Mylk, Tm4sf5, Tnfrsf1a, Il17rd, Vamp1, Cpsf7, Taf5l, Zfp106, Acp5, Micu2, Stt3b, Gtpbp10,
Mrpl30, Pou2f1, Pex10, Ifitm7, Dcaf17, Fcgr4, Aff1, Noc2l, Pirb, Opa1, Ndufb7, Dnajb6, Ubap2, Tmco1, Qrich1, Fpr2, Zkscan6, St6galnac3, Ndufc2, Thbs2, Tst, Itpr1, Gpr55, Mettl1, Selenbp1,
Slc41a2, Dnajc28, Meiob, Ccdc148, Afap1l2, Bicc1, Chd4, Atcay, Cfi, Ifit1bl1, Pygo2, Map3k15, Zfp574, St3gal6, Pla2g3, Tom1l2, St6gal1, Dnttip2, Ffar4, Rsph6a, Dbndd2, Sf3b3, Gucy2e, Arl8b, Adap2,
Tm4sf19, Rsrc2, Rnf44, Ncoa7, Psat1, Wdr47, Rnf181, Cdc45, Ift46, Bhlhe40, Derpc, Dusp23, Bloc1s2, Mutyh, 4931422A03Rik, Pxdc1, Arfgap3, Echdc1, Gpr35, Ppp4r1, Srgap1, Ptprc, Tcf20, D430019H16Rik, Amdhd1,
Lrp1b, Abhd16b, Erc2, Pde4b, Spag17, Fryl, Ifi209, Emsy, BC106179, Stmn1, Dag1, Tesk1, Ranbp2, Pam, Gpr15lg, Nup214, Pycr3, Ostc, Shtn1, Sertad2, Dstn, Saysd1, Zfp598, Pfkm, Zdhhc3,
Krit1, Gria1, Naa38, Socs6, Slco4a1, Hirip3, D830039M14Rik, Iffo1, Rnf114, Cpap, Taf15, Gsdmd, Abcg1, Ccnd2, Gbp4, Gcat, Pnpt1, Cux2, Klhl25, Arrb2, Zfp637, Znrf3, Rec114, Tdrd7, Rnf6,
Ubr3, Cd209c, Kcnq5, Zfp719, Trav4-4-dv10, Haus8, Ankrd63, Polr2i, Rbm7, Rtp4, Coro6, Hace1, Pon2, Gna14, Stx18, Nmrk1, En1, Apex2, Czib, Uvssa, Itm2c, Smpdl3b, Fabp9, Zfp300, Itpr3,
Ncald, Mib1, Zfp446, Ephb3, Atp6v1f, Spag9, 4930469K13Rik, Nacc2, Rnf215, Harbi1, Impdh2, Fdx1, Gstt2, Mrfap1, Rpl31, Dnajb5, Aacs, Cnst, Or6c3, Cask, Pld1, Commd1, Drc3, Slc39a7, Ccn1,
Crtc1, Xrcc4, Hnrnpa0, Cyfip2, Usp34, Atp2b1, Rrp7a, Ift70a2, Mvp, Ankrd33b, Mgat2, Gm20662, Smim14, Cox14, Ppia, Ano4, Pde7b, Rbp7, Klc3, Scamp2, Klf4, Rspry1, Qsox1, Ndor1, Fam98a,
A730061H03Rik, Eme2, Acot10, Atrn, Gcdh, Raly, Rcc2, Itgb6, Pagr1b, Or4c124, Map2k3, Luc7l2, Osmr, Slc1a1, Il2ra, Ftdc2, Slc39a5, Atp6ap1, Mrpl52, Atp8a2, Rlf, Cst7, Mrps27, Orm1, Rp9,
Nos2, Atraid, Hsd17b13, Ice2, Dennd3, Tuba1c, Eif2b5, Syt12, Slc25a20, Add3, Ttc39b, Rfx2, Slc10a3, Zswim7, Slc10a1, Fam174b, Anapc4, Mindy1, Crat, Spring1, Fam222b, Klf13, Mmp17, Rnf187, Capza2,
Cdkn3, Actr3b, Unc119, Cacnb4, Stam2, Khk, Pknox1, Herpud2, F8, Clasp2, Hoxa7, Ppie, Kbtbd2, Cnp, Gfap, Tnfaip2, Slc50a1, Pkmyt1, Coa7, Dynlrb1, Macrod1, Dlg1, Rasgrp2, Bcl2, Igsf6,
Pstpip1, Hpn, Fam43a, Ugp2, Btbd9, Lrrc59, Slc39a9, Acy1, Fignl1, Bace1, Srgn, Eed, Abcg2, Ipo11, Senp5, Cxcr6, Id1, Scrt2, Isg15, Tgm6, Dmrta1, Mcm3ap, Gemin6, Rps29, Aimp1,
Lmbr1, Akr1c19, Ldhd, Bcl2a1c, Fbxl3, Eif3f, Eif3b, Wdr45b, Ubr1, Zfp865, Heg1, Lonrf3, Pdcd1lg2, Vldlr, C1s1, Ddost, Myo6, Duoxa2, Atp6v0a1, Ccdc25, Tmie, Mgme1, Lat, Ccdc127, Or51e2
